RNF2 (ring finger protein 2)
Homo sapiens, TransmiR v3, ChIP-seq

Level 1: binding at a predicted promoter (475):
hsa-mir-5189, hsa-mir-1298, hsa-mir-6736, hsa-mir-7151, hsa-mir-4514, hsa-mir-7152, hsa-mir-10396b, hsa-mir-3678, hsa-mir-649, hsa-mir-378h, hsa-mir-548ao, hsa-mir-4708, hsa-mir-10395, hsa-mir-383, hsa-mir-6089-1, hsa-mir-2052, hsa-mir-3180-2, hsa-mir-501, hsa-mir-6743, hsa-mir-4304, hsa-mir-10525, hsa-mir-4726, hsa-mir-10527, hsa-mir-3692, hsa-mir-652,
hsa-mir-1271, hsa-mir-1538, hsa-mir-548v, hsa-mir-4497, hsa-mir-222, hsa-mir-5700, hsa-mir-8075, hsa-mir-4760, hsa-mir-3913-1, hsa-mir-3200, hsa-mir-221, hsa-mir-6080, hsa-mir-548j, hsa-mir-9903, hsa-mir-124-2, hsa-mir-3198-1, hsa-mir-4740, hsa-mir-6090, hsa-mir-9902-2, hsa-mir-4477a, hsa-mir-1252, hsa-mir-6740, hsa-mir-371a, hsa-mir-4712, hsa-mir-448,
hsa-mir-4442, hsa-mir-6871, hsa-mir-4734, hsa-mir-153-2, hsa-mir-3180-3, hsa-mir-6880, hsa-mir-1228, hsa-mir-4538, hsa-mir-3919, hsa-mir-4507, hsa-mir-4660, hsa-mir-653, hsa-mir-4420, hsa-mir-500a, hsa-mir-7845, hsa-mir-3180-5, hsa-mir-584, hsa-mir-4999, hsa-mir-1911, hsa-mir-373, hsa-mir-12126, hsa-mir-4788, hsa-mir-4282, hsa-mir-660, hsa-mir-6788,
hsa-mir-4772, hsa-mir-548at, hsa-mir-8067, hsa-mir-181a-2, hsa-mir-4757, hsa-mir-124-3, hsa-mir-3183, hsa-mir-7703, hsa-mir-3159, hsa-mir-6506, hsa-mir-3184, hsa-mir-4674, hsa-mir-5694, hsa-mir-3177, hsa-mir-12133, hsa-mir-4496, hsa-mir-298, hsa-mir-1305, hsa-mir-9-1, hsa-mir-6716, hsa-mir-6721, hsa-mir-181c, hsa-mir-5093, hsa-mir-8082, hsa-mir-11181,
hsa-mir-1182, hsa-mir-6730, hsa-mir-551a, hsa-mir-4638, hsa-mir-7159, hsa-mir-4444-2, hsa-mir-12132, hsa-mir-1286, hsa-mir-663a, hsa-mir-6815, hsa-mir-129-2, hsa-mir-6737, hsa-mir-4797, hsa-mir-362, hsa-mir-6083, hsa-mir-3180-4, hsa-mir-3134, hsa-mir-4732, hsa-mir-181d, hsa-mir-4537, hsa-mir-665, hsa-mir-8076, hsa-mir-320b-1, hsa-mir-324, hsa-mir-4513,
hsa-mir-4520-2, hsa-mir-3648-1, hsa-mir-378a, hsa-mir-11400, hsa-mir-4680, hsa-mir-6510, hsa-mir-133a-2, hsa-mir-8485, hsa-mir-4697, hsa-mir-187, hsa-mir-337, hsa-mir-7847, hsa-mir-1264, hsa-mir-23b, hsa-mir-4692, hsa-mir-3648-2, hsa-mir-4521, hsa-mir-1257, hsa-mir-1206, hsa-mir-4469, hsa-mir-12121, hsa-mir-4761, hsa-mir-3139, hsa-mir-3152, hsa-mir-5186,
hsa-mir-1207, hsa-mir-6867, hsa-mir-1255b-2, hsa-mir-5684, hsa-mir-1225, hsa-mir-548z, hsa-mir-3972, hsa-mir-3714, hsa-mir-4280, hsa-mir-128-1, hsa-mir-10397, hsa-mir-1234, hsa-mir-1205, hsa-mir-484, hsa-mir-7-2, hsa-mir-5003, hsa-mir-6777, hsa-mir-4325, hsa-mir-6738, hsa-mir-5707, hsa-mir-203b, hsa-mir-8078, hsa-mir-27b, hsa-mir-532, hsa-mir-548p,
hsa-mir-6857, hsa-mir-4716, hsa-mir-10394, hsa-mir-9899, hsa-mir-1302-3, hsa-mir-6813, hsa-mir-5004, hsa-mir-1243, hsa-mir-7853, hsa-mir-219a-2, hsa-mir-196b, hsa-mir-26a-1, hsa-mir-4747, hsa-mir-1267, hsa-mir-153-1, hsa-mir-4650-1, hsa-mir-11401, hsa-mir-2681, hsa-mir-372, hsa-mir-6763, hsa-mir-661, hsa-mir-5705, hsa-mir-4683, hsa-mir-3650, hsa-mir-3926-2,
hsa-mir-3646, hsa-mir-7846, hsa-mir-132, hsa-mir-9986, hsa-mir-4486, hsa-mir-12127, hsa-mir-3178, hsa-mir-5689, hsa-mir-3167, hsa-mir-10399, hsa-mir-4801, hsa-mir-190a, hsa-mir-3180-1, hsa-mir-587, hsa-mir-3661, hsa-mir-6745, hsa-mir-6134, hsa-mir-4474, hsa-mir-1976, hsa-mir-2276, hsa-mir-4530, hsa-mir-1302-10, hsa-mir-4257, hsa-mir-489, hsa-mir-4472-1,
hsa-mir-563, hsa-mir-4289, hsa-mir-188, hsa-mir-4648, hsa-mir-34c, hsa-mir-589, hsa-mir-4492, hsa-mir-6129, hsa-mir-6505, hsa-mir-4722, hsa-mir-4540, hsa-mir-12136, hsa-mir-1-1, hsa-mir-6077, hsa-mir-4733, hsa-mir-3197, hsa-mir-1200, hsa-mir-6516, hsa-mir-4803, hsa-mir-34b, hsa-mir-328, hsa-mir-3120, hsa-mir-5580, hsa-mir-5002, hsa-mir-8065,
hsa-mir-3529, hsa-mir-7850, hsa-mir-3186, hsa-mir-3688-2, hsa-mir-1301, hsa-mir-671, hsa-mir-6131, hsa-mir-4669, hsa-mir-6800, hsa-mir-718, hsa-mir-3921, hsa-mir-4487, hsa-mir-6883, hsa-mir-3190, hsa-mir-3666, hsa-mir-219a-1, hsa-mir-129-1, hsa-mir-4484, hsa-mir-5586, hsa-mir-4427, hsa-mir-1184-1, hsa-mir-6754, hsa-mir-6765, hsa-mir-4645, hsa-mir-3675,
hsa-mir-8089, hsa-mir-9718, hsa-mir-3913-2, hsa-mir-4293, hsa-mir-4539, hsa-mir-3151, hsa-mir-10526, hsa-mir-7153, hsa-mir-101-1, hsa-mir-296, hsa-mir-6724-3, hsa-mir-4429, hsa-mir-7844, hsa-mir-550a-3, hsa-mir-1208, hsa-mir-10401, hsa-mir-12119, hsa-mir-3909, hsa-mir-5010, hsa-mir-4477b, hsa-mir-606, hsa-mir-3665, hsa-mir-670, hsa-mir-6784, hsa-mir-3978,
hsa-mir-29b-2, hsa-mir-3117, hsa-mir-7973-2, hsa-mir-4473, hsa-mir-3943, hsa-mir-595, hsa-mir-3649, hsa-mir-3927, hsa-mir-6511a-2, hsa-mir-4672, hsa-mir-12128, hsa-mir-1226, hsa-mir-1184-3, hsa-mir-4784, hsa-mir-4665, hsa-mir-34a, hsa-mir-3196, hsa-mir-3671, hsa-mir-876, hsa-mir-124-1, hsa-mir-451a, hsa-mir-4310, hsa-mir-3185, hsa-mir-500b, hsa-mir-1843,
hsa-mir-3621, hsa-mir-3171, hsa-mir-10398, hsa-mir-4522, hsa-mir-6724-1, hsa-mir-1289-1, hsa-mir-10396a, hsa-mir-2115, hsa-mir-4658, hsa-mir-10523, hsa-mir-548o, hsa-mir-212, hsa-mir-6081, hsa-mir-5692a-2, hsa-mir-4505, hsa-mir-3938, hsa-mir-211, hsa-mir-23a, hsa-mir-873, hsa-mir-3914-2, hsa-mir-3660, hsa-mir-3908, hsa-mir-8059, hsa-mir-146b, hsa-mir-6513,
hsa-mir-6511a-3, hsa-mir-760, hsa-mir-642b, hsa-mir-4767, hsa-mir-5571, hsa-mir-12130, hsa-mir-3616, hsa-mir-3658, hsa-mir-128-2, hsa-mir-219b, hsa-mir-12135, hsa-mir-548as, hsa-mir-342, hsa-mir-4284, hsa-mir-4678, hsa-mir-7978, hsa-mir-10400, hsa-mir-6724-4, hsa-mir-24-2, hsa-mir-568, hsa-mir-10392, hsa-mir-6720, hsa-mir-4516, hsa-mir-144, hsa-mir-764,
hsa-mir-3135a, hsa-mir-603, hsa-mir-139, hsa-mir-3198-2, hsa-mir-1184-2, hsa-mir-155, hsa-mir-548f-1, hsa-mir-3191, hsa-mir-9902-1, hsa-mir-6859-2, hsa-mir-4667, hsa-mir-4252, hsa-mir-9-3, hsa-mir-548av, hsa-mir-197, hsa-mir-4737, hsa-mir-27a, hsa-mir-4528, hsa-mir-4793, hsa-mir-6529, hsa-mir-5787, hsa-mir-5698, hsa-mir-1249, hsa-mir-4746, hsa-mir-548l,
hsa-mir-4439, hsa-mir-4465, hsa-mir-4488, hsa-mir-4501, hsa-mir-1302-2, hsa-mir-5087, hsa-mir-3085, hsa-mir-147b, hsa-mir-12125, hsa-mir-5693, hsa-mir-3188, hsa-mir-4476, hsa-mir-3143, hsa-mir-549a, hsa-mir-29c, hsa-mir-4276, hsa-mir-483, hsa-mir-1302-9, hsa-mir-10522, hsa-mir-4754, hsa-mir-623, hsa-mir-6132, hsa-mir-5703, hsa-mir-4659b, hsa-mir-196a-2,
hsa-mir-651, hsa-mir-6796, hsa-mir-4478, hsa-mir-4710, hsa-mir-4437, hsa-mir-335, hsa-mir-564, hsa-mir-6770-2, hsa-mir-4298, hsa-mir-5682, hsa-mir-6068, hsa-mir-4464, hsa-mir-639, hsa-mir-24-1, hsa-mir-7155, hsa-mir-592, hsa-mir-33b, hsa-mir-6724-2, hsa-mir-6731, hsa-mir-548an, hsa-mir-190b, hsa-mir-3194, hsa-mir-5696, hsa-mir-12122, hsa-mir-1183,
hsa-mir-6073, hsa-mir-4705, hsa-mir-4794, hsa-mir-4428, hsa-mir-4713, hsa-mir-9898, hsa-mir-3155a, hsa-mir-1470, hsa-mir-4466, hsa-mir-548e, hsa-mir-6076, hsa-mir-4635, hsa-mir-7112, hsa-mir-4499, hsa-mir-502, hsa-mir-4256, hsa-mir-4500, hsa-mir-4314, hsa-mir-4518, hsa-mir-1179, hsa-mir-10393, hsa-mir-1912, hsa-mir-181b-2, hsa-mir-6507, hsa-mir-5188

Level 2: binding at a promoter supported by high-throughput data (670):
hsa-mir-766, hsa-mir-449a, hsa-mir-1304, hsa-mir-19b-1, hsa-mir-30c-1, hsa-mir-6839, hsa-mir-125a, hsa-mir-17, hsa-mir-3170, hsa-mir-6512, hsa-mir-4657, hsa-mir-615, hsa-mir-7843, hsa-mir-582, hsa-mir-19a, hsa-mir-194-1, hsa-mir-4664, hsa-mir-6750, hsa-mir-6879, hsa-mir-21, hsa-mir-25, hsa-mir-612, hsa-mir-6856, hsa-mir-3611, hsa-mir-659,
hsa-mir-6501, hsa-mir-3189, hsa-mir-4695, hsa-mir-6762, hsa-mir-553, hsa-mir-4796, hsa-mir-4725, hsa-let-7e, hsa-mir-6728, hsa-mir-4452, hsa-mir-4296, hsa-mir-3181, hsa-mir-4421, hsa-mir-4800, hsa-mir-644a, hsa-mir-6729, hsa-mir-2682, hsa-mir-3653, hsa-mir-6124, hsa-mir-339, hsa-mir-4446, hsa-mir-499a, hsa-mir-4295, hsa-mir-4259, hsa-mir-636,
hsa-mir-130b, hsa-mir-6766, hsa-mir-601, hsa-mir-3657, hsa-mir-5088, hsa-mir-4326, hsa-mir-934, hsa-mir-6833, hsa-mir-425, hsa-mir-6878, hsa-mir-561, hsa-mir-4438, hsa-mir-6764, hsa-mir-3654, hsa-mir-4260, hsa-mir-4422, hsa-mir-4706, hsa-mir-711, hsa-mir-4715, hsa-mir-1203, hsa-mir-4436b-2, hsa-mir-3945, hsa-mir-6758, hsa-mir-579, hsa-mir-936,
hsa-mir-10b, hsa-mir-1258, hsa-mir-6850, hsa-mir-2355, hsa-mir-1231, hsa-mir-6864, hsa-mir-609, hsa-mir-6832, hsa-mir-3126, hsa-mir-1915, hsa-mir-6778, hsa-mir-6787, hsa-mir-6859-1, hsa-mir-4512, hsa-mir-6836, hsa-mir-2277, hsa-mir-6753, hsa-mir-3605, hsa-mir-3620, hsa-mir-630, hsa-mir-6847, hsa-mir-6872, hsa-mir-15a, hsa-mir-4441, hsa-mir-301a,
hsa-mir-6834, hsa-mir-3142, hsa-mir-567, hsa-mir-125b-1, hsa-mir-137, hsa-mir-450b, hsa-mir-1307, hsa-mir-3941, hsa-mir-126, hsa-mir-6769a, hsa-mir-8063, hsa-mir-6770-3, hsa-mir-6751, hsa-mir-3131, hsa-mir-486-1, hsa-mir-6819, hsa-mir-146a, hsa-mir-10a, hsa-mir-2278, hsa-mir-1909, hsa-mir-6070, hsa-mir-6862-2, hsa-mir-200c, hsa-mir-3140, hsa-let-7g,
hsa-mir-6775, hsa-mir-3176, hsa-mir-4323, hsa-mir-5585, hsa-mir-6862-1, hsa-mir-8058, hsa-let-7f-1, hsa-mir-6770-1, hsa-mir-4435-1, hsa-mir-4755, hsa-mir-7108, hsa-mir-4720, hsa-mir-1282, hsa-mir-3607, hsa-mir-4748, hsa-mir-7110, hsa-mir-6739, hsa-mir-616, hsa-mir-4312, hsa-mir-6866, hsa-mir-3182, hsa-mir-6875, hsa-mir-6748, hsa-mir-6811, hsa-mir-548aa-2,
hsa-mir-1266, hsa-mir-6780a, hsa-mir-1233-1, hsa-mir-4479, hsa-mir-450a-2, hsa-mir-3609, hsa-mir-93, hsa-mir-6772, hsa-mir-1302-5, hsa-mir-2110, hsa-mir-4320, hsa-mir-3940, hsa-mir-135b, hsa-let-7d, hsa-mir-7854, hsa-mir-5695, hsa-mir-628, hsa-mir-581, hsa-mir-6798, hsa-mir-1290, hsa-mir-4730, hsa-mir-99b, hsa-mir-29a, hsa-mir-6806, hsa-mir-675,
hsa-mir-31, hsa-mir-8066, hsa-mir-1288, hsa-mir-3150a, hsa-mir-548k, hsa-mir-4525, hsa-mir-7851, hsa-mir-3122, hsa-mir-611, hsa-mir-6797, hsa-mir-16-2, hsa-mir-8086, hsa-mir-658, hsa-mir-5194, hsa-mir-6860, hsa-mir-6133, hsa-mir-4448, hsa-mir-7161, hsa-mir-6735, hsa-mir-600, hsa-mir-4634, hsa-mir-3146, hsa-mir-4659a, hsa-mir-6803, hsa-mir-5091,
hsa-mir-6848, hsa-mir-6852, hsa-mir-3164, hsa-mir-3162, hsa-mir-4435-2, hsa-mir-6717, hsa-mir-4789, hsa-mir-6742, hsa-mir-6851, hsa-mir-1284, hsa-mir-345, hsa-mir-1256, hsa-mir-5008, hsa-mir-6771, hsa-mir-632, hsa-mir-1244-1, hsa-mir-320b-2, hsa-mir-5587, hsa-mir-7106, hsa-mir-4707, hsa-mir-558, hsa-mir-429, hsa-mir-4470, hsa-mir-320a, hsa-mir-4795,
hsa-mir-1268b, hsa-mir-1302-4, hsa-mir-4681, hsa-mir-548d-1, hsa-mir-4519, hsa-mir-6752, hsa-mir-3128, hsa-mir-4750, hsa-mir-6835, hsa-mir-3944, hsa-mir-593, hsa-mir-8057, hsa-mir-450a-1, hsa-mir-3160-1, hsa-mir-4676, hsa-mir-4655, hsa-mir-6511b-1, hsa-mir-4457, hsa-mir-3659, hsa-mir-1237, hsa-mir-544b, hsa-mir-101-2, hsa-mir-1180, hsa-mir-185, hsa-mir-5581,
hsa-mir-6776, hsa-mir-1537, hsa-mir-626, hsa-mir-488, hsa-mir-8055, hsa-mir-5090, hsa-mir-1322, hsa-mir-3656, hsa-mir-591, hsa-mir-1227, hsa-mir-16-1, hsa-mir-6786, hsa-mir-922, hsa-mir-4668, hsa-mir-6827, hsa-mir-6768, hsa-mir-6079, hsa-mir-4511, hsa-mir-744, hsa-mir-1285-1, hsa-mir-4641, hsa-mir-6841, hsa-mir-3916, hsa-mir-559, hsa-mir-6791,
hsa-mir-210, hsa-mir-4777, hsa-mir-423, hsa-mir-6873, hsa-let-7i, hsa-mir-937, hsa-mir-4258, hsa-mir-4758, hsa-mir-3157, hsa-mir-3655, hsa-mir-6504, hsa-mir-6892, hsa-mir-6884, hsa-mir-3973, hsa-mir-4802, hsa-mir-6829, hsa-mir-5582, hsa-mir-7109, hsa-mir-365b, hsa-mir-3917, hsa-mir-491, hsa-mir-2909, hsa-mir-548aq, hsa-mir-3130-2, hsa-mir-95,
hsa-mir-4263, hsa-mir-6733, hsa-mir-643, hsa-mir-100, hsa-mir-191, hsa-mir-3664, hsa-mir-648, hsa-mir-6515, hsa-mir-1276, hsa-mir-6855, hsa-mir-5001, hsa-mir-3942, hsa-let-7a-2, hsa-mir-3652, hsa-mir-140, hsa-mir-555, hsa-mir-548ar, hsa-mir-638, hsa-mir-6773, hsa-mir-15b, hsa-mir-32, hsa-mir-1303, hsa-mir-6511a-1, hsa-mir-605, hsa-mir-6812,
hsa-mir-6805, hsa-mir-578, hsa-mir-4482, hsa-mir-676, hsa-mir-1914, hsa-mir-449b, hsa-let-7a-3, hsa-mir-4685, hsa-mir-4285, hsa-mir-3133, hsa-mir-1296, hsa-mir-4779, hsa-mir-106b, hsa-mir-3651, hsa-mir-6869, hsa-mir-4434, hsa-mir-1254-1, hsa-mir-4728, hsa-mir-6801, hsa-mir-1302-11, hsa-mir-5692b, hsa-mir-3116-1, hsa-mir-548u, hsa-mir-6887, hsa-mir-548ac,
hsa-mir-3064, hsa-mir-4769, hsa-mir-548aw, hsa-mir-4306, hsa-mir-218-1, hsa-mir-5000, hsa-mir-4774, hsa-mir-6876, hsa-let-7a-1, hsa-mir-1825, hsa-mir-4745, hsa-mir-6125, hsa-mir-6722, hsa-mir-7705, hsa-mir-6831, hsa-mir-6734, hsa-mir-6886, hsa-mir-4775, hsa-mir-3610, hsa-mir-4504, hsa-mir-29b-1, hsa-mir-6509, hsa-mir-8064, hsa-mir-3615, hsa-mir-762,
hsa-mir-1273d, hsa-mir-340, hsa-mir-4701, hsa-mir-30d, hsa-mir-3662, hsa-mir-6502, hsa-mir-3132, hsa-mir-590, hsa-mir-6511b-2, hsa-mir-452, hsa-mir-4781, hsa-mir-5047, hsa-mir-7107, hsa-mir-3613, hsa-mir-5009, hsa-mir-7157, hsa-mir-1469, hsa-mir-4646, hsa-mir-6732, hsa-mir-641, hsa-mir-4489, hsa-mir-20a, hsa-mir-4721, hsa-mir-6810, hsa-mir-6793,
hsa-mir-6767, hsa-mir-4485, hsa-mir-107, hsa-mir-30c-2, hsa-mir-548h-1, hsa-mir-5588, hsa-mir-6779, hsa-mir-6741, hsa-mir-103a-2, hsa-mir-4751, hsa-mir-6859-3, hsa-mir-7974, hsa-mir-2861, hsa-mir-224, hsa-mir-551b, hsa-mir-2117, hsa-mir-5690, hsa-mir-4688, hsa-mir-1181, hsa-mir-6824, hsa-mir-6769b, hsa-mir-4639, hsa-mir-3127, hsa-mir-3173, hsa-mir-1281,
hsa-mir-6780b, hsa-mir-8085, hsa-mir-5006, hsa-mir-7111, hsa-mir-6870, hsa-mir-200a, hsa-mir-6865, hsa-mir-4709, hsa-mir-664b, hsa-mir-1287, hsa-mir-346, hsa-mir-4254, hsa-mir-455, hsa-mir-6746, hsa-mir-1291, hsa-mir-6755, hsa-mir-4451, hsa-mir-4453, hsa-mir-30b, hsa-mir-6785, hsa-mir-92a-1, hsa-mir-5706, hsa-mir-3138, hsa-mir-4690, hsa-mir-503,
hsa-mir-4503, hsa-mir-6759, hsa-mir-30e, hsa-mir-130a, hsa-mir-4727, hsa-mir-921, hsa-mir-4644, hsa-mir-6783, hsa-mir-7150, hsa-mir-4281, hsa-mir-4444-1, hsa-mir-3193, hsa-mir-562, hsa-mir-3619, hsa-mir-6882, hsa-mir-4251, hsa-mir-3679, hsa-mir-4308, hsa-mir-4506, hsa-mir-5089, hsa-mir-33a, hsa-mir-7704, hsa-mir-30a, hsa-mir-203a, hsa-mir-215,
hsa-mir-7856, hsa-mir-378d-2, hsa-mir-4742, hsa-mir-3121, hsa-mir-3677, hsa-mir-4764, hsa-mir-5191, hsa-mir-4459, hsa-mir-6889, hsa-mir-1294, hsa-mir-4449, hsa-mir-4315-1, hsa-mir-629, hsa-mir-6890, hsa-mir-3137, hsa-mir-635, hsa-mir-4666a, hsa-mir-4515, hsa-mir-4762, hsa-mir-6816, hsa-mir-3912, hsa-mir-5702, hsa-mir-761, hsa-mir-6893, hsa-mir-3618,
hsa-mir-6881, hsa-mir-5697, hsa-mir-141, hsa-mir-542, hsa-mir-6804, hsa-mir-4787, hsa-mir-4651, hsa-mir-1248, hsa-mir-7976, hsa-mir-6719, hsa-mir-182, hsa-mir-1178, hsa-mir-6837, hsa-mir-6849, hsa-mir-3935, hsa-mir-548s, hsa-mir-1236, hsa-mir-6843, hsa-mir-607, hsa-mir-6844, hsa-mir-765, hsa-mir-6842, hsa-mir-2467, hsa-mir-151a, hsa-mir-138-1,
hsa-mir-5187, hsa-mir-4804, hsa-mir-1293, hsa-mir-550a-1, hsa-mir-4684, hsa-mir-6853, hsa-mir-6822, hsa-mir-1247, hsa-mir-6508, hsa-mir-586, hsa-mir-576, hsa-mir-3614, hsa-mir-4714, hsa-mir-449c, hsa-mir-6500, hsa-mir-597, hsa-mir-554, hsa-mir-6874, hsa-mir-4786, hsa-mir-613, hsa-mir-3680-1, hsa-mir-4633, hsa-mir-4637, hsa-mir-4782, hsa-mir-6774,
hsa-let-7b, hsa-mir-6726, hsa-mir-574, hsa-mir-4749, hsa-mir-548n, hsa-mir-4315-2, hsa-mir-3922, hsa-mir-7-1, hsa-mir-3691, hsa-mir-3960, hsa-mir-3192, hsa-mir-634, hsa-mir-4640, hsa-mir-4753, hsa-mir-183, hsa-mir-939, hsa-mir-4729, hsa-mir-4467, hsa-mir-4440, hsa-mir-1292, hsa-mir-18a, hsa-mir-1204, hsa-mir-4724, hsa-mir-1238, hsa-mir-6877,
hsa-mir-96, hsa-mir-7706, hsa-mir-148b, hsa-mir-3680-2, hsa-mir-6802, hsa-mir-4436b-1, hsa-mir-375, hsa-mir-196a-1, hsa-mir-6799, hsa-mir-4498, hsa-mir-3163, hsa-mir-6840, hsa-mir-22, hsa-mir-28, hsa-mir-8072, hsa-mir-1306, hsa-mir-6825, hsa-mir-548bb, hsa-mir-4458, hsa-mir-548al, hsa-mir-26a-2, hsa-mir-148a, hsa-mir-200b, hsa-mir-548a-3, hsa-mir-1233-2,
hsa-mir-614, hsa-mir-26b, hsa-mir-3158-1, hsa-mir-9-2, hsa-mir-769, hsa-mir-4673, hsa-mir-569, hsa-mir-7114, hsa-mir-621, hsa-mir-103a-1, hsa-mir-4297, hsa-mir-4663, hsa-mir-424, hsa-mir-193a, hsa-mir-550a-2, hsa-mir-186, hsa-mir-3136, hsa-mir-6749, hsa-mir-4632, hsa-mir-4738, hsa-mir-92b, hsa-mir-3939, hsa-mir-223, hsa-mir-940, hsa-mir-149,
hsa-mir-1908, hsa-mir-625, hsa-mir-4523, hsa-mir-6814, hsa-mir-7113, hsa-mir-647, hsa-mir-301b, hsa-mir-4744, hsa-mir-588, hsa-mir-5094, hsa-mir-942, hsa-mir-4677, hsa-mir-877, hsa-mir-1910, hsa-mir-4461, hsa-mir-571, hsa-mir-454, hsa-mir-4642, hsa-mir-548y, hsa-mir-4307, hsa-mir-1913, hsa-mir-4723, hsa-mir-6821, hsa-mir-4517, hsa-mir-933,
hsa-mir-3153, hsa-mir-5584, hsa-mir-2116, hsa-mir-4741, hsa-mir-4292, hsa-mir-4653, hsa-mir-4763, hsa-mir-6828, hsa-mir-6888, hsa-mir-664a, hsa-mir-4691, hsa-mir-1255a, hsa-mir-6514, hsa-mir-1229, hsa-mir-580, hsa-mir-3115, hsa-mir-640, hsa-mir-6789, hsa-mir-3199-2, hsa-mir-3165
